Organism: Homo sapiens
Source: Enrichr library DSigDB
Set type: genes related to a drug: targets, kinase assay hits, perturbation signatures and literature links
Resource: http://tanlab.ucdenver.edu/DSigDB/DSigDBv1.0/

Genes (36):
- TNF (tumor necrosis factor)
- SRC (SRC proto-oncogene, non-receptor tyrosine kinase)
- MTOR (mechanistic target of rapamycin kinase)
- CACNA1H (calcium voltage-gated channel subunit alpha1 H)
- CNTF (ciliary neurotrophic factor)
- RPS6KB1 (ribosomal protein S6 kinase B1)
- MARK1 (microtubule affinity regulating kinase 1)
- NOS3 (nitric oxide synthase 3)
- PTK2 (protein tyrosine kinase 2)
- STAT3 (signal transducer and activator of transcription 3)
- BCAR1 (BCAR1 scaffold protein, Cas family member)
- AR (androgen receptor)
- PLCG1 (phospholipase C gamma 1)
- VDR (vitamin D receptor)
- STAT1 (signal transducer and activator of transcription 1)
- RPTOR (regulatory associated protein of MTOR complex 1)
- MAPK3 (mitogen-activated protein kinase 3)
- FYN (FYN proto-oncogene, Src family tyrosine kinase)
- ESR1 (estrogen receptor 1)
- MMP9 (matrix metallopeptidase 9)
- PPARD (peroxisome proliferator activated receptor delta)
- PTGS2 (prostaglandin-endoperoxide synthase 2)
- PXN (paxillin)
- ERBB4 (erb-b2 receptor tyrosine kinase 4)
- MMP2 (matrix metallopeptidase 2)
- MAPK1 (mitogen-activated protein kinase 1)
- CCR3 (C-C motif chemokine receptor 3)
- CYP19A1 (cytochrome P450 family 19 subfamily A member 1)
- RCAN1 (regulator of calcineurin 1)
- IL1B (interleukin 1 beta)
- IL3 (interleukin 3)
- MAPT (microtubule associated protein tau)
- HSPB1 (heat shock protein family B (small) member 1)
- GH1 (growth hormone 1)
- PARP1 (poly(ADP-ribose) polymerase 1)
- CASP3 (caspase 3)

Gene set: phenylarsine oxide CTD 00001378
